# increased isochromosome formation with preferential breakage in the imr region

Organism: Schizosaccharomyces pombe
Source: PomBase single-locus phenotype annotations

A cell phenotype in which isochromosome formation occurs more frequently than in wild type cells, and in which the break point is located in the imr region in the majority of cases. In isochromosome formation, one chromosome arm is lost and the other arm is duplicated in its place.

Genes whose perturbation gives this phenotype (1):
- rad51 (RecA family recombinase RAD51): rad51delta (deletion, gel electrophoresis) PMID:18923422

Identifier: FYPO:0001743
Synonyms: increased occurrence of isochromosome formation with preferential breakage in the imr region
Parent terms: is a increased isochromosome formation
